iModulon: Translation iModulon
Species: Escherichia coli K-12 MG1655
Database: iModulonDB, dataset precise815
Regulator: DksA
Category: Translation
Overlap with the known regulon: precision 80%, recall 36%
Method: independent component analysis of an RNA expression compendium
Expression variance explained: 0.85%

Member genes:
- aceF (b0115): pyruvate dehydrogenase, E2 subunit [Nucleotide transport and metabolism]
- rpsB (b0169): 30S ribosomal subunit protein S2 [Translation, ribosomal structure and biogenesis]
- tsf (b0170): protein chain elongation factor EF-Ts [Translation, ribosomal structure and biogenesis]
- rplY (b2185): 50S ribosomal subunit protein L25 [Translation, ribosomal structure and biogenesis]
- rplS (b2606): 50S ribosomal subunit protein L19 [Translation, ribosomal structure and biogenesis]
- trmD (b2607): tRNA m(1)G37 methyltransferase [Translation, ribosomal structure and biogenesis]
- rimM (b2608): ribosome maturation factor RimM [Translation, ribosomal structure and biogenesis]
- rpsP (b2609): 30S ribosomal subunit protein S16 [Translation, ribosomal structure and biogenesis]
- truB (b3166): tRNA pseudouridine(55) synthase [Translation, ribosomal structure and biogenesis]
- rbfA (b3167): 30S ribosome binding factor [Translation, ribosomal structure and biogenesis]
- infB (b3168): translation initiation factor IF-2 [Translation, ribosomal structure and biogenesis]
- rpsI (b3230): 30S ribosomal subunit protein S9 [Translation, ribosomal structure and biogenesis]
- rplM (b3231): 50S ribosomal subunit protein L13 [Translation, ribosomal structure and biogenesis]
- rplQ (b3294): 50S ribosomal subunit protein L17 [Translation, ribosomal structure and biogenesis]
- rpoA (b3295): RNA polymerase subunit alpha [Transcription]
- rpsD (b3296): 30S ribosomal subunit protein S4 [Translation, ribosomal structure and biogenesis]
- rpsK (b3297): 30S ribosomal subunit protein S11 [Translation, ribosomal structure and biogenesis]
- rpmJ (b3299): 50S ribosomal subunit protein L36 [Translation, ribosomal structure and biogenesis]
- secY (b3300): Sec translocon subunit SecY [Intracellular trafficking, secretion, and vesicular transport]
- rplO (b3301): 50S ribosomal subunit protein L15 [Translation, ribosomal structure and biogenesis]
- rpmD (b3302): 50S ribosomal subunit protein L30 [Translation, ribosomal structure and biogenesis]
- rpsE (b3303): 30S ribosomal subunit protein S5 [Translation, ribosomal structure and biogenesis]
- rplR (b3304): 50S ribosomal subunit protein L18 [Translation, ribosomal structure and biogenesis]
- rplF (b3305): 50S ribosomal subunit protein L6 [Translation, ribosomal structure and biogenesis]
- rpsH (b3306): 30S ribosomal subunit protein S8 [Translation, ribosomal structure and biogenesis]
- rpsN (b3307): 30S ribosomal subunit protein S14 [Translation, ribosomal structure and biogenesis]
- rplE (b3308): 50S ribosomal subunit protein L5 [Translation, ribosomal structure and biogenesis]
- rplX (b3309): 50S ribosomal subunit protein L24 [Translation, ribosomal structure and biogenesis]
- rplN (b3310): 50S ribosomal subunit protein L14 [Translation, ribosomal structure and biogenesis]
- rpsQ (b3311): 30S ribosomal subunit protein S17 [Translation, ribosomal structure and biogenesis]
- rpmC (b3312): 50S ribosomal subunit protein L29 [Translation, ribosomal structure and biogenesis]
- rplP (b3313): 50S ribosomal subunit protein L16 [Translation, ribosomal structure and biogenesis]
- rpsC (b3314): 30S ribosomal subunit protein S3 [Translation, ribosomal structure and biogenesis]
- rplV (b3315): 50S ribosomal subunit protein L22 [Translation, ribosomal structure and biogenesis]
- rpsS (b3316): 30S ribosomal subunit protein S19 [Translation, ribosomal structure and biogenesis]
- rplB (b3317): 50S ribosomal subunit protein L2 [Translation, ribosomal structure and biogenesis]
- rplW (b3318): 50S ribosomal subunit protein L23 [Translation, ribosomal structure and biogenesis]
- rplD (b3319): 50S ribosomal subunit protein L4 [Translation, ribosomal structure and biogenesis]
- rplC (b3320): 50S ribosomal subunit protein L3 [Translation, ribosomal structure and biogenesis]
- rpsJ (b3321): 30S ribosomal subunit protein S10 [Translation, ribosomal structure and biogenesis]
- fusA (b3340): elongation factor G [Translation, ribosomal structure and biogenesis]
- rpsG (b3341): 30S ribosomal subunit protein S7 [Translation, ribosomal structure and biogenesis]
- rpsL (b3342): 30S ribosomal subunit protein S12 [Translation, ribosomal structure and biogenesis]
- rplK (b3983): 50S ribosomal subunit protein L11 [Translation, ribosomal structure and biogenesis]
- rplA (b3984): 50S ribosomal subunit protein L1 [Translation, ribosomal structure and biogenesis]
- rplL (b3986): 50S ribosomal subunit protein L12 [Translation, ribosomal structure and biogenesis]
- rpsF (b4200): 30S ribosomal subunit protein S6 [Translation, ribosomal structure and biogenesis]
- priB (b4201): primosomal replication protein N [Replication, recombination and repair]
- rpsR (b4202): 30S ribosomal subunit protein S18 [Translation, ribosomal structure and biogenesis]
- rplI (b4203): 50S ribosomal subunit protein L9 [Translation, ribosomal structure and biogenesis]
